maltose alpha-D-glucosyltransferase activity
Pseudomonas aeruginosa PAO1, Gene Ontology annotations

Catalysis of the reaction: maltose = trehalose.

Identifier: GO:0047471
Parent terms: is a intramolecular transferase activity
Aspect: molecular function
Evidence codes: IBA biological aspect of ancestor; IEA electronic annotation

Genes annotated directly (1):
- PA2152 (trehalose synthase): enables, IEA; IBA
